# congenital myopathy 4B

Organism: Homo sapiens
Source: Alliance of Genome Resources disease annotations
Evidence codes: IAGP association of genotype and phenotype

A congenital myopathy that is characterized by the onset of muscle weakness in infancy or early childhood and that has material basis in homozygous or compound heterozygous mutation in the alpha-tropomyosin-3 gene (TPM3) on chromosome 1q21.

Associated genes (1):
- TPM3 (tropomyosin 3): implicated, IAGP

Identifier: DOID:0110926
Synonyms: autosomal recessive congenital myopathy 4B; cap myopathy, TPM3-related; CMYO4B; CMYP4B; NEM1; nemaline myopathy 1
Parent terms: is a autosomal recessive disease; is a congenital myopathy; is a nemaline myopathy
